# MP_DECREASED_MITOCHONDRIAL_NUMBER

Organism: Mus musculus
Source: MSigDB 2026.2.Mm, Mammalian Phenotype Ontology

fewer than normal number of the cellular organelles responsible for energy production

Members (16):
Tlr2 Esrra Fbxl4 Tmem135 Stim1 Lmod2 Gfer Mff Tbc1d21 Ppa1 Cacna1s Ido1 Opa1 Lrrk2 Bmi1 Sesn2

Exact source: MP:0011629
